# Gm21992

Organism: Mus musculus
Source: miEAA, NPInter precursor

microRNAs (3):
mmu-mir-23a, mmu-mir-23b, mmu-mir-455
